Organism: Homo sapiens
Source: Enrichr library Rare Diseases AutoRIF ARCHS4 Predictions
Set type: genes associated with a disease
Resource: https://amp.pharm.mssm.edu/geneshot/

Genes (200):
ADAM8, AKNA, ANAPC2, ANXA11, AP5B1, APH1A, ARAP1, ARHGAP27, ARHGAP30, ARHGAP4, ARHGAP45, ARHGEF1, ARHGEF2, ARRB2, BCL3, CCDC88B, CD4, CD40, CD53, CD68, CD74, CH507-9B2.1, CHMP4B, CLASRP, CLCN7,
CORO1A, CRTC2, CSK, CTDSP1, CTSH, CTSZ, CYBA, CYTH1, CYTH4, DENND4B, DHX58, DNM2, DOCK2, EFHD2, EHBP1L1, EHD1, ELF4, ELL, EMILIN2, EML3, ENGASE, FBRS, FCGRT, FMNL1, FOSL2,
FURIN, GAA, GAK, GBP2, GMIP, GNAI2, GPSM3, GRINA, GRK2, GRN, H6PD, HCK, HCLS1, HELZ2, HLA-A, HLA-B, HLA-DMA, HLA-DMB, HLA-DPA1, HLA-DPB1, HLA-DQB1, HLA-DRB1, HLA-E, ICAM1, IL10RA,
IL4R, IRF1, IRF5, IRF7, IRF9, ISY1-RAB43, ITGAX, KCNQ1, KDM2A, KHNYN, KLF13, LAPTM5, LCP1, LENG8, LGALS9, LILRB1, LILRB2, LRCH4, LRP10, LSP1, LYN, MAN2B1, MAP3K11, MAPKAPK2, MGAT1,
MINK1, MLLT6, MVP, MYD88, MYO1G, MYO9B, NADK, NBEAL2, NCF1, NCF1C, NCKAP1L, NFKB1, NFKB2, NFKBIE, NINJ1, NLRC5, NUCB1, OGFR, OSCAR, PARP10, PARVG, PIK3AP1, PIK3R5, PILRA, PIM3,
PLCB2, PLEKHO1, PLEKHO2, PML, PNPLA6, PPP1R18, PPP6R1, PRKCD, PSD4, PTK2B, PTPN6, RAB35, RAPGEF1, RASSF5, RELB, RELT, RHOG, RIN3, RNF19B, RPS6KA1, RXRA, SBNO2, SECTM1, SEPTIN9, SH3BP1,
SIPA1, SLC12A7, SLC15A3, SLC38A10, SMAP2, SPI1, SQOR, STAT5A, STAT6, STK40, STX11, STXBP2, SUN2, TAP1, TBC1D2B, TCIRG1, TEP1, TFEB, TGFB1, TGOLN2, THEMIS2, TICAM1, TMBIM1, TMC6, TMEM127,
TMEM259, TNFAIP2, TNFRSF14, TNFRSF1B, TNFSF13, TNIP1, TPCN1, TPP1, TRAF1, TRIM25, TYK2, TYMP, UBA7, UBALD2, UNC13D, UNC93B1, UPF1, USF2, VASP, WAS, WDR81, XXBAC-BPG246D15.9, ZC3H12A, ZMIZ2, ZNF710

Set: Tubulointerstitial nephritis and uveitis
